Organism: Xenopus tropicalis
Source: Alliance of Genome Resources disease annotations
Evidence codes: IEA electronic annotation

Associated genes (1):
- cryab (crystallin alpha B): implicated via orthology, IEA based on CRYAB (Hsa)

Disease: dilated cardiomyopathy 1II
A dilated cardiomyopathy that has material basis in mutation in the CRYAB gene on chromosome 11q23.
Identifier: DOID:0110450
Synonyms: CMD1II
Parent terms: is a autosomal dominant disease; is a dilated cardiomyopathy
